Disease: factor V deficiency
Species: Mus musculus
Database: Alliance of Genome Resources disease annotations
Description: A deficiency of blood coagulation factor V (known as proaccelerin or accelerator globulin or labile factor) leading to a rare hemorrhagic tendency known as Owren's disease or parahemophilia. It varies greatly in severity. Factor V deficiency is an autosomal recessive trait. (Dorland, 27th ed)
Identifier: DOID:2216
Synonyms: Factor V Deficiencies; hereditary hypoproaccelerinaemia; labile deficiency; labile factor deficiencies; Labile Factor Deficiency; LOW FACTOR V
Parent terms: is a autosomal recessive disease; is a hemorrhagic disease; is a Inherited Blood Coagulation Disease; is a Coagulation Protein Disorders
Child terms with annotated genes: Quebec platelet disorder (1)
Evidence codes: IEA electronic annotation; TAS traceable author statement

Associated genes (3):
- Tfpi (tissue factor pathway inhibitor): marker via orthology, IEA based on TFPI (Hsa)
- F5 (coagulation factor V): implicated, TAS (F5<em1Alir>) PMID:40455764 | implicated via orthology, IEA based on F5 (Hsa), f5 (Dre)
- Lman1 (lectin, mannose-binding, 1): implicated via orthology, IEA based on LMAN1 (Hsa)

Further genes annotated to more specific terms (1):
- Plau (plasminogen activator, urokinase)
